ACAP2 (Homo sapiens): relations recorded in curated interaction databases

ACAP2 interacts with ACAP3 (BioGRID) [PMID 33961781, 35271311]; AGRN (BioGRID) [PMID 29872149]; AP2M1 (BioGRID) [PMID 35831314]; APEX1 (BioGRID) [PMID 28986522]; ARF6 (BioGRID) [PMID 34079125]; CAPZB (BioGRID) [PMID 35271311]; CIC (BioGRID) [PMID 29844126]; COASY (BioGRID) [PMID 35831314]; CYLD (BioGRID) [PMID 27591049]; DENR (BioGRID) [PMID 35831314]; DOK2 (IntAct/BioGRID) [PMID 31980649]; EHBP1 (IntAct/BioGRID) [PMID 27173435]; ELK4 (IntAct/BioGRID) [PMID 31980649]; GDI1 (IntAct/BioGRID) [PMID 27173435, 35831314]; GPAA1 (IntAct/BioGRID) [PMID 27173435]; HAPSTR1 (BioGRID) [PMID 35776542]; HSPB1 (IntAct/BioGRID) [PMID 25277244]; IFI16 (BioGRID) [PMID 31665637]; ILK (BioGRID) [PMID 35831314]; INSIG1 (BioGRID) [PMID 32322062]; MAPT (IntAct) [PMID 35063084]; MBOAT7 (IntAct/BioGRID) [PMID 27173435]; MED4 (IntAct/BioGRID) [PMID 25281560]; NDUFA9 (IntAct/BioGRID) [PMID 27173435]; NDUFS1 (IntAct/BioGRID) [PMID 27173435].
ACAP2 interacts with PDK3 (IntAct/BioGRID) [PMID 26496610]; PIGS (IntAct/BioGRID) [PMID 27173435]; PRKN (BioGRID) [PMID 35256949]; PRMT1 (BioGRID) [PMID 34728620]; PTEN (BioGRID) [PMID 30631154]; RAB11FIP3 (BioGRID) [PMID 18685082]; RAB35 (BioGRID) [PMID 34079125]; RAB5A (IntAct/BioGRID) [PMID 31980649]; RAB8A (IntAct) [PMID 29125462]; RASA1 (IntAct/BioGRID) [PMID 31980649]; RBM39 (BioGRID) [PMID 28302793]; SMURF1 (BioGRID) [PMID 23184937]; SNX27 (BioGRID) [PMID 34315543]; SOAT1 (IntAct/BioGRID) [PMID 27173435]; TRIM67 (BioGRID) [PMID 36215168]; UBE2M (BioGRID) [PMID 28581483]; UFL1 (BioGRID) [PMID 32807901]; YWHAE (BioGRID) [PMID 23472066]; ZRANB1 (BioGRID) [PMID 35944360].